glucocorticoid-remediable aldosteronism
Xenopus tropicalis, Alliance of Genome Resources disease annotations

A primary hyperaldosteronism characterized by variably expressed and severe hypertension, hyperaldosteronism and abnormal adrenal steroid production which improve with exogenous glucocorticoid administration that has material basis in a chimeric gene formed of the CYP11B2 and CYP11B1 genes on chromosome 8q24.3.

Identifier: DOID:14080
Synonyms: ACTH-dependent hyperaldosteronism syndrome; aldosteronism sensitive to dexamethasone; familial hyperaldosteronism type I; FH I; glucocorticoid-suppressible hyperaldosteronism; GRA
Parent terms: is a primary hyperaldosteronism
Evidence codes: IEA electronic annotation

Associated genes (1):
- cyp11b1 (cytochrome P450 family 11 subfamily B member 1): implicated via orthology, IEA based on CYP11B1 (Hsa)
